Organism: Homo sapiens
Source: Harmonizome dataset HMDB Metabolites of Enzymes
Set type: metabolite
Association: protein-metabolite associations by manual literature curation
Measurement: association by literature curation

Genes (30):
- PNPLA2 (patatin like domain 2, triacylglycerol lipase)
- PNPLA3 (patatin like domain 3, 1-acylglycerol-3-phosphate O-acyltransferase)
- DGAT2 (diacylglycerol O-acyltransferase 2)
- PNLIP (pancreatic lipase)
- PLB1 (phospholipase B1)
- PNPLA4 (patatin like domain 4, phospholipase and triacylglycerol lipase)
- CPT2 (carnitine palmitoyltransferase 2)
- GPAT3 (glycerol-3-phosphate acyltransferase 3)
- MOGAT1 (monoacylglycerol O-acyltransferase 1)
- LIPE (lipase E, hormone sensitive type)
- MTTP (microsomal triglyceride transfer protein)
- LPL (lipoprotein lipase)
- DGAT1 (diacylglycerol O-acyltransferase 1)
- CPT1A (carnitine palmitoyltransferase 1A)
- PNLIPRP3 (pancreatic lipase related protein 3)
- P4HB (prolyl 4-hydroxylase subunit beta)
- CES1 (carboxylesterase 1)
- MOGAT2 (monoacylglycerol O-acyltransferase 2)
- LIPC (lipase C, hepatic type)
- LIPA (lipase A, lysosomal acid type)
- CEL (carboxyl ester lipase)
- APOC2 (apolipoprotein C2)
- PLIN4 (perilipin 4)
- PNLIPRP2 (pancreatic lipase related protein 2 (gene/pseudogene))
- LIPF (lipase F, gastric type)
- LIPG (lipase G, endothelial type)
- CPT1B (carnitine palmitoyltransferase 1B)
- PNLIPRP1 (pancreatic lipase related protein 1)
- MGLL (monoglyceride lipase)
- MOGAT3 (monoacylglycerol O-acyltransferase 3)

Gene set: TG(18:2(9Z,12Z)/20:0/20:1(11Z))[iso6]
Link: http://www.hmdb.ca/metabolites/HMDB05468
